Organism: Mus musculus
Source: miEAA, GO Annotations indirect mature

microRNAs (4):
- mmu-miR-150-5p
- mmu-miR-30e-5p
- mmu-miR-338-3p
- mmu-miR-5107-5p

microRNA set: cellular response to salt stress (GO:0071472)
